Organism: Rattus norvegicus
Source: Rat Genome Database disease ontology annotations
Evidence codes: ISO sequence orthology

Genes annotated directly (78):
- Atn1 (atrophin 1): ISO from ClinVar PMID:30827498
- Iqsec2 (IQ motif and Sec7 domain ArfGEF 2): ISO from ClinVar PMID:21686261
- Acvrl1 (activin A receptor like type 1): ISO from ClinVar PMID:10767348
- Eed (embryonic ectoderm development): ISO from ClinVar PMID:25741868
- Kras (KRAS proto-oncogene, GTPase): ISO from ClinVar PMID:17056636
- Wac (WW domain containing adaptor with coiled-coil): ISO from ClinVar PMID:25741868
- Lmna (lamin A/C): ISO from ClinVar PMID:25741868
- Hsd17b10 (hydroxysteroid (17-beta) dehydrogenase 10): ISO from ClinVar PMID:15342248
- Cav1 (caveolin 1): ISO from ClinVar PMID:25741868
- Bmpr2 (bone morphogenetic protein receptor type 2): ISO from ClinVar PMID:18321866
- Lztr1 (leucine zipper like post translational regulator 1): ISO from ClinVar PMID:25741868
- Slc6a1 (solute carrier family 6 member 1): ISO from ClinVar PMID:25741868
- Gabrg2 (gamma-aminobutyric acid type A receptor subunit gamma 2): ISO from ClinVar PMID:25741868
- Nf1 (neurofibromin 1): ISO from ClinVar PMID:10336779
- Scn2a (sodium voltage-gated channel alpha subunit 2): ISO from ClinVar PMID:25741868
- Pms2 (PMS1 homolog 2, mismatch repair system component): ISO from CTD PMID:15077197
- Hivep2 (HIVEP zinc finger 2): ISO from ClinVar PMID:28492532
- Mvk (mevalonate kinase): ISO from ClinVar PMID:10369261
- Shank2 (SH3 and multiple ankyrin repeat domains 2): ISO from ClinVar PMID:20473310
- Col11a1 (collagen type XI alpha 1 chain): ISO from ClinVar PMID:25741868
- Slc2a1 (solute carrier family 2 member 1): ISO from ClinVar PMID:21555602
- Naa15 (N(alpha)-acetyltransferase 15, NatA auxiliary subunit): ISO from ClinVar PMID:25741868
- Gdi1 (GDP dissociation inhibitor 1): ISO from ClinVar PMID:25741868
- Kit (KIT proto-oncogene receptor tyrosine kinase): ISO from ClinVar PMID:25741868
- Chd3 (chromodomain helicase DNA binding protein 3): ISO from ClinVar PMID:25741868
- Grin2b (glutamate ionotropic receptor NMDA type subunit 2B): ISO from ClinVar PMID:25741868
- Polr3a (RNA polymerase III subunit A): ISO from ClinVar PMID:25741868
- Setd5 (SET domain containing 5): ISO from ClinVar PMID:25741868
- Pten (phosphatase and tensin homolog): ISO from ClinVar PMID:17526800
- Ankrd11 (ankyrin repeat domain 11): ISO from ClinVar PMID:25413698
- Cacna1a (calcium voltage-gated channel subunit alpha1 A): ISO from ClinVar PMID:28492532
- Pak3 (p21 (RAC1) activated kinase 3): ISO from ClinVar PMID:25741868
- Gnas (GNAS complex locus): ISO from CTD PMID:1594625
- Ash1l (ASH1 like histone lysine methyltransferase): ISO from ClinVar PMID:25741868
- Atp1a3 (ATPase Na+/K+ transporting subunit alpha 3): ISO from ClinVar PMID:22924536
- Psmb9 (proteasome 20S subunit beta 9): ISO from ClinVar PMID:25741868
- Rnu6atac (RNA, U6atac small nuclear): ISO from ClinVar PMID:25741868
- Camk2d (calcium/calmodulin-dependent protein kinase II delta): ISO from ClinVar PMID:25741868
- Kansl1 (KAT8 regulatory NSL complex subunit 1): ISO from ClinVar PMID:22544363
- Nf2 (NF2, moesin-ezrin-radixin like (MERLIN) tumor suppressor): ISO from ClinVar PMID:12566519
- Ophn1 (oligophrenin 1): ISO from ClinVar PMID:25741868
- Dmd (dystrophin): ISO from ClinVar PMID:16770791
- Slc22a5 (solute carrier family 22 member 5): ISO from ClinVar PMID:11001791
- Sox5 (SRY-box transcription factor 5): ISO from ClinVar PMID:25741868
- Cltc (clathrin heavy chain): ISO from ClinVar PMID:28135719
- Rbbp5 (RB binding protein 5, histone lysine methyltransferase complex subunit): ISO from ClinVar PMID:25741868
- Braf (B-Raf proto-oncogene, serine/threonine kinase): ISO from ClinVar PMID:16439621
- Ephb4 (EPH receptor B4): ISO from ClinVar PMID:30578106
- Slc25a46 (solute carrier family 25, member 46): ISO from ClinVar PMID:25741868
- Kmt2c (lysine methyltransferase 2C): ISO from ClinVar PMID:25741868
- Ercc6 (ERCC excision repair 6, chromatin remodeling factor): ISO from ClinVar PMID:18628313
- Cacna1e (calcium voltage-gated channel subunit alpha1 E): ISO from ClinVar PMID:25741868
- Kctd7 (potassium channel tetramerization domain containing 7): ISO from ClinVar PMID:25741868
- Kif1a (kinesin family member 1A): ISO from ClinVar PMID:26354034
- Edaradd (EDAR associated via death domain): ISO from ClinVar PMID:25741868
- Uba2 (ubiquitin-like modifier activating enzyme 2): ISO from ClinVar PMID:25741868
- Wdr19 (WD repeat domain 19): ISO from ClinVar PMID:23683095
- Ptpn11 (protein tyrosine phosphatase, non-receptor type 11): ISO from ClinVar PMID:11992261
- Alms1 (ALMS1, centrosome and basal body associated protein): ISO from ClinVar PMID:17594715
- Asxl1 (ASXL transcriptional regulator 1): ISO from ClinVar PMID:20880116
- Depdc5 (DEP domain containing 5, GATOR1 subcomplex subunit): ISO from ClinVar PMID:23542697
- Col1a1 (collagen type I alpha 1 chain): ISO from ClinVar PMID:21488280
- Phip (PHIP subunit of CUL4-Ring ligase complex): ISO from ClinVar PMID:25741868
- Rad51 (RAD51 recombinase): ISO from ClinVar PMID:25741868
- Fbxo11 (F-box protein 11): ISO from ClinVar PMID:25741868
- Cyp11b2 (cytochrome P450, family 11, subfamily b, polypeptide 2): ISO from ClinVar PMID:25741868
- Spred1 (sprouty-related, EVH1 domain containing 1): ISO from CTD PMID:17704776
- Wbp11 (WW domain binding protein 11): ISO from ClinVar PMID:25741868
- Kat6a (lysine acetyltransferase 6A): ISO from ClinVar PMID:25741868
- Hibch (3-hydroxyisobutyryl-CoA hydrolase): ISO from ClinVar PMID:17160907
- Actl6a (actin-like 6A): ISO from ClinVar PMID:25741868
- Prps1 (phosphoribosyl pyrophosphate synthetase 1): ISO from ClinVar PMID:1664177
- Rtn4ip1 (reticulon 4 interacting protein 1): ISO from ClinVar PMID:28492532
- Tbl1xr1 (TBL1X/Y related 1): ISO from ClinVar PMID:26769062
- Nsd2 (nuclear receptor binding SET domain protein 2): ISO from ClinVar PMID:25741868
- Vars1 (valyl-tRNA synthetase 1): ISO from ClinVar PMID:25741868
- Mycbp2 (MYC binding protein 2): ISO from ClinVar PMID:25741868
- Atm (ATM serine/threonine kinase): ISO from ClinVar PMID:23807571

Genes annotated directly: ISO from ClinVar (18):
- Arid1b (AT-rich interaction domain 1B)
- Asxl3 (ASXL transcriptional regulator 3)
- Chd4 (chromodomain helicase DNA binding protein 4)
- Eef2 (eukaryotic translation elongation factor 2)
- Fanca (FA complementation group A)
- Fmr1 (fragile X messenger ribonucleoprotein 1)
- Gatad2b (GATA zinc finger domain containing 2B)
- Herc2 (HECT and RLD domain containing E3 ubiquitin protein ligase 2)
- Kmt2d (lysine methyltransferase 2D)
- Kmt2e (lysine methyltransferase 2E)
- Lins1 (lines homolog 1)
- Mettl23 (methyltransferase 23, arginine)
- Nuf2 (NUF2 component of NDC80 kinetochore complex)
- Phf21a (PHD finger protein 21A)
- Pou3f2 (POU class 3 homeobox 2)
- Pura (purine rich element binding protein A)
- Smarcb1 (SWI/SNF related BAF chromatin remodeling complex subunit B1)
- Tlk2 (tousled-like kinase 2)

Further genes annotated to more specific terms (52):
Sash3 Scaf1 Clcn7 Col9a1 Adamts2 Ryr1 Rint1 Chd2 Flna Arid2 Chd5 Mylk Opa3 Col5a1 Wasf1 Myh6 Nlrp3 Col12a1 Aldh18a1 Chrnb2 Trps1 Flcn mt-Atp6 Bicd2 Dnmt3a
Sms Vps13b Fras1 Chd8 Mitf Gjb2 Hspb1 Ptch1 Gfer Gpr143 Yars2 Man1b1 Acads Mpo Stk11 Fbn2 Krt9 Acta2 Scn4a Scn8a Tsc1 Map2k2 mt-Co1 Igf1r Raf1
Qrich1 Hnrnpu

Disease: Cafe-au-Lait Spots
Light brown pigmented macules associated with NEUROFIBROMATOSIS and Albright's syndrome (see FIBROUS DYSPLASIA, POLYOSTOTIC).
Identifier: DOID:9002453
Synonyms: Cafe-au-Lait Spot
Parent terms: is a pigmentation disease; is a Skin Manifestations
Child terms with annotated genes: Watson syndrome (1); Legius syndrome (1); Cafe au lait Spots, Multiple (61)
